Plasmacytoid dendritic cell(pDC), Bile duct, Cholangiocarcinoma
Homo sapiens, CellMarker 2.0

Cell Ontology: CL:0000784
Papers: PNOC Expressed by B Cells in Cholangiocarcinoma Was Survival Related and LAIR2 Could Be a T Cell Exhaustion Biomarker in Tumor Microenvironment: Characterization of Immune Microenvironment Combining Single-Cell and Bulk Sequencing Technology. Frontiers in immunology 2021 (PMID 33841428)
Tissue: Bile duct
Condition: Cholangiocarcinoma

Marker genes (1):
- SPIB (Spi-B transcription factor): experiment (PMID 33841428)
